phosphate transmembrane transporter activity
Homo sapiens, Gene Ontology annotations

Enables the transfer of phosphate ions from one side of a membrane to the other, up its concentration gradient. The transporter binds the solute and undergoes a series of conformational changes. Transport works equally well in either direction and is driven by a chemiosmotic source of energy. Secondary active transporters include symporters and antiporters.

Identifier: GO:0005315
Synonyms: inorganic phosphate transmembrane transporter activity
Parent terms: is a secondary active transmembrane transporter activity
Child terms with annotated genes: sodium:phosphate symporter activity (12); low-affinity phosphate transmembrane transporter activity (1); organophosphate:phosphate antiporter activity (7); phosphate:proton symporter activity (1); phosphate ion uniporter activity (2)
Aspect: molecular function
Evidence codes: IBA biological aspect of ancestor; IDA direct assay; IEA electronic annotation; IMP mutant phenotype; TAS traceable author statement

Genes annotated directly (6):
- SLC20A2 (solute carrier family 20 member 2): enables, IEA
- SLC25A3 (solute carrier family 25 member 3): enables, IEA; IBA
- ANKH (ANKH inorganic pyrophosphate transport regulator): enables, IDA PMID:11326272; TAS; IEA; IBA
- XPR1 (xenotropic and polytropic retrovirus receptor 1): enables, IMP PMID:23791524; IBA
- SLC20A1 (solute carrier family 20 member 1): enables, IEA
- SLC17A1 (solute carrier family 17 member 1): enables, IEA

Further genes annotated to more specific terms (18):
ADAMTS8 SLC17A2 SLC17A3 SLC17A4 SLC17A6 SLC17A7 SLC17A8 SLC25A23 SLC25A24 SLC25A25 SLC25A41 SLC34A1 SLC34A2 SLC34A3 SLC37A1 SLC37A2 SLC37A4 UCP2
